PMC7029036-41598 2020 59469 MOESM2 ESM.xlsx-NR4A1 And DHE P 0 05 1 5FC-Gene NR4A1
Homo sapiens, Enrichr library Rummagene transcription factors

Study: PMC7029036
Set type: gene sets mined from supplementary tables of open-access papers
Resource: https://rummagene.com/

Genes (586):
TCF23, RRS1, SUCNR1, SIPA1L1, PIK3C2A, SGTB, IQSEC3, FAM216A, INPP5D, CHSY1, ADCY6, KIAA0513, TREM2, USP31, IL7R, RFX8, NHSL1, JPH2, KLF16, PTPRF, KLF10, KLF15, SULT1B1, TPST1, ACAD11,
SMIM24, NR1D2, EMILIN1, CSPG4, SOX18, RIPOR1, KLHL5, FKBP11, DNAJB4, ULBP3, NEUROG3, SPNS2, B3GALT4, GAS7, CHST13, PIK3R6, TMEM263, TNFRSF10C, FOXO4, FYN, YPEL5, IL4I1, PRRT3, GNA15, DCAF4L1,
IRF5, BEGAIN, GEMIN5, GBE1, SHISAL1, RASGRP2, NPTXR, WWC1, ZNF449, STX5, CHRNA6, AKAP13, SLC44A1, RASA4B, OAS1, PTAFR, ACP3, PRKACA, PLD6, PLEK, PUS1, CCRL2, WT1, MEF2D, CENPI,
TANC2, SLC29A2, PPRC1, SYT2, ELL2, FADS3, RXRA, OSR2, FRMD3, SESN3, SHANK1, AR, IL15RA, DUSP7, ERLIN1, PRL, COQ8A, HSD11B1, CLCF1, SIX4, RRAGD, HNRNPUL2, LPCAT1, RIN3, DOCK6,
RUBCN, LLGL2, CLEC2D, ARTN, GABARAPL1, SLC7A1, LMBR1L, CTSL, FCGR2B, GUCY1A2, ETS1, WDR4, RAB31, MIEF2, PDE3A, PRDM1, TASL, CD83, EEF1AKMT4, HOMER2, CA2, RHBDF2, TMEM121B, MRTFB, ATP1B1,
FBRSL1, TIFAB, ZNF821, KIT, TP53I11, STON1, RCAN3, SLC25A19, SLITRK5, KIF20A, COLGALT1, SLC16A10, FCGR2A, THRA, USB1, SEL1L3, ABCD1, AMER1, RTN4R, HPR, EPHA1, ADAMTS14, FAM53B, RASA4, XAF1,
ARRB1, RSPH3, USP36, FAM114A1, FAM86B1, TIAM1, KCNE1, KCTD7, ENTPD7, ARHGEF3, ABHD6, PDP2, FAT1, GABARAPL3, CDK5R1, POLR3H, ULBP1, MYADM, ABCA2, SNAP29, SEMA7A, FUCA1, PROX1, FOXO1, TMEM9,
BCL9L, SEMG2, CHST2, FOXF2, JUP, VDR, RCOR2, TRERF1, JAG1, ISY1, P2RY2, RIN1, CMTM7, PELI3, SESTD1, HDAC6, ADRB2, CASP7, PCLO, ASAP2, SLC35E3, FURIN, BATF3, KCNA3, SLC16A9,
MEGF9, FAM20C, TNFRSF10B, PLBD2, ATP2B2, MYO1E, TSPYL2, FCGBP, SLC35B4, ZNF512B, DUSP22, NTRK1, ANKLE1, TMEM71, RAB11FIP3, TMEM201, AXL, FCHO1, APOBR, TRMT1L, WNT7B, S1PR3, HUNK, DDN, ALDH1A3,
ARFGAP3, EIF2AK3, ASPNAT, FJX1, SLA, SLX1A, GBP2, TNFSF14, PLXNA1, GALNT4, PCMTD1, STX11, HIPK2, TPP1, DHX33, CRLF2, TRPM2, FGD6, CACNB1, PSTPIP2, IPO13, SLC22A23, HPDL, CCDC85C, STC2,
COL8A2, FHL1, SEMA3G, TNFRSF10D, PHACTR3, GABBR1, CISH, IL2RB, DOCK4, CFH, ATP10D, NCOR2, CCND2, RASD1, TGFBI, CSF1R, PPFIA4, NQO1, ABHD4, TGM5, CD209, EEPD1, SLC12A4, BEX1, KLF11,
GPR183, SRM, EEF2K, ULK1, FBXO41, RCHY1, LARP1, ST18, FAM110B, SLC12A3, HTRA1, ANXA8L1, OAS2, ADAMTS5, NCOA6, ADD3, ERRFI1, NOG, MYOF, FSIP2, ARHGAP23, SOX12, IL6R, SAT1, TNPO2,
HBP1, CCNDBP1, RIT1, NPDC1, RPS6KA5, NTSR1, DOK3, NR1D1, KCNF1, CD300A, HDAC9, POLR1G, LMBRD1, BMP8B, FNBP1L, GNG4, TLE4, SEMG1, CD38, RASA1, HP, SLC7A5, SAMD10, ITGAV, CYB561,
CTNNA1, FZD7, PTGS1, SDF2L1, TGFA, MICAL2, ANKRD44, RHOC, CEP85L, FAM86B2, AGMAT, S1PR5, MNT, TWNK, NXPE3, MYO7A, PECAM1, NATD1, JUNB, SLC26A6, RAPGEF2, TBC1D10A, CCL24, SHISA2, E2F5,
PHLDA1, PPM1K, ST3GAL4, LZTS1, AMACR, TRIM14, STARD4, TAF4B, MAST1, MGST2, TCP11L1, ARRDC3, RHOF, PTPRC, TEF, ANKRD13B, FMNL1, TERT, ATOSB, TRANK1, FZD1, ERN1, AQP3, SERPINB9, PRRT4,
MAGED2, PDZD7, PRR5L, HGF, STON1-GTF2A1L, TNFRSF11A, TSPAN32, PCDH9, SH2D4A, TNFRSF13C, DCAF4L2, CDKL1, PSD3, TMEM107, FOXRED2, MYBL1, RECK, HK2, LPXN, BCL2, TRIM69, AMPD2, PNPLA8, SLC41A2, TMEM86B,
TNFRSF10A, UTP4, CDC25C, ANKRD52, CDC42EP4, BET1, CASP9, ITPRIPL1, SP2, IL4R, CYRIA, IL18R1, MROH7, GCNT1, NFIX, SERPINI1, PACSIN3, BTG1, CMIP, MTSS2, SEMA6A, DSC2, KSR1, MAP7, ZBTB22,
PIEZO1, IGFLR1, ANXA8, P2RX7, ZBTB38, ARHGAP31, ADAMTS8, BEX2, DLGAP5, VIT, MSMO1, HLA-DOB, STAT4, CHRNA7, FUT4, REPIN1, SDC4, CARD10, SMPDL3A, SNRPD1, MAT2A, SERPINB1, KLC4, TFAP2A, PTPN14,
MAN1C1, DNM1, SOBP, TREML1, SLC36A1, ERBB4, ABCA1, BNIP3L, TSPOAP1, OSM, CCPG1, ARMCX3, APH1B, SMOX, CCR2, GBP5, DBNDD1, RWDD2A, GBP1, RFX7, PACS1, CPNE3, APAF1, DNAJB5, SLCO4A1,
PPARGC1B, LHFPL2, POLR1B, NKD2, ANKRD27, CHPF, DNAJB2, ZER1, FLNC, HOMER3, LBH, GBP3, BMP8A, CACNB3, BTN2A2, RHOBTB1, PODXL, CCDC186, POLR2A, CD86, COX20, MSC, ADSS1, LGALS3, GSAP,
CHRFAM7A, MIPOL1, IRF4, NRP1, IL10RA, PAPSS2, LPO, LPAR6, NRROS, CCNK, FGL2, CIC, BIK, CDC42EP1, TMEM120B, CAMKK2, ULBP2, EPHB2, SPON2, ISM1, ARHGAP25, TYMP, IL12RB1, HSH2D, HFE,
AKNA, SLC19A1, CLDND1, SLC1A3, RAB8B, TNFSF10, VCAN, UNC5B, CD226, DCAF4, EEF2KMT, KAZN, PTPN22, CCDC86, TRIM36, R3HDM2, KCNG1, SPAG5, ISY1-RAB43, KCNAB2, NQO2, HTRA3, PHLDB1, KIF13B, XYLT1,
PER1, EGR1, RNF44, GPA33, CARD9, XPO5, LRRK1, SLX1B, TENT5A, PKD2, POC1B-GALNT4, PPAN-P2RY11, CTSV, BTN2A1, SERINC5, DKK2, ZNF395, CNPY4, HS6ST1, SAMD8, HAVCR2, NOTCH1, ZNF296, FCGR2C, ALOX5AP,
CDHR1, GPAT3, NIT1, TET3, BTN2A3P, ICAM2, SLC29A1, KIF21B, ZNF219, CDS2, PPAN
